Organism: Homo sapiens
Source: Harmonizome dataset Pathway Commons Protein-Protein Interactions
Set type: interacting protein
Association: protein-protein associations from low-throughput or high-throughput protein-protein interaction data
Measurement: association by data aggregation

Genes (902):
APPL1, RPS9, ARF6, ACOT13, MBD3, NAA15, FLNA, NUDT21, HMGA1, RPL29, NONO, RAB35, RPL18, KPNA2, SF3B5, LCP1, RPL10, YWHAQ, KPNA1, RUVBL2, ILK, ZNF787, IDI1, PRMT1, JUP,
AP2A1, TRIM28, MRPS6, CAPRIN1, RBM10, RBM27, WDR6, SPTBN1, RPL3, RPN1, PABPN1, ILF2, ITGB1, DDOST, XRCC6, MRPS9, HDLBP, EIF4B, VARS2, GTF2B, NXF1, SRSF6, POP5, SNRPE, EIF3F,
SREK1, RBM39, HKDC1, SEC61B, MAP4K4, RAB11B, RPS8, GARS1, BZW2, FLOT2, GNL2, DDX42, CAPZA1, SCRIB, RPL23, RPL7A, RNH1, ARID5B, MTDH, POLR3D, RPL27A, CAPZB, RPS15, POLR2C, CSDE1,
GTF2E1, RXRB, BCL11A, EIF2S3, MARCKS, MACF1, RPP38, LUC7L2, GTF3C2, MPHOSPH10, TSR1, EFTUD2, PIP4K2A, ARPC4, SOX15, CPSF1, NAP1L1, MRPS23, SRPRB, RPP30, YWHAE, KHDRBS1, NIPSNAP1, EIF4H, PBXIP1,
SEC23B, ATP5F1B, FLNB, H4C6, MRPS12, KIF2A, DDX50, DBR1, RBM15, HNRNPH1, RPSA, PNO1, PAPOLA, TARS2, BRMS1, MCM2, VPS28, PRPF3, RPS27, EML4, PRPS1, TRAP1, RPL10A, ZMYM2, DDRGK1,
RPL22, IQGAP1, ZFP91, MBD2, SNRPB, PGD, TSN, BYSL, YBX1, KPNB1, RPL32, ZC3H4, NOC3L, ZNF217, PRDX6, MAPRE1, DLD, RPS14, DDX5, COPE, SRI, TJP1, ESYT2, DHRS2, TCP1,
DAB2, HEXIM1, RNMT, NELFA, NCAPD3, CAVIN1, GPKOW, PELP1, NOP16, HNRNPLL, HMGB1, HPSE, PPP1CA, SF3A3, CPT1A, SRRT, RPS4X, P4HB, RPS4Y1, OLA1, SRSF2, MYL4, RCOR3, RFC1, CPSF6,
ATP6V1B2, CORO1C, RBM19, DAP3, G6PD, PRPF31, KRT5, EXOSC5, ASCC3, GTPBP10, CLNS1A, YWHAG, LONP1, BAG6, POLR3A, ACTBL2, MRPS28, FAR1, HARS1, PDCD10, PDIA6, NAT10, AHNAK, RPL38, CKAP5,
CSNK2A1, UBE2N, CNOT1, HNRNPL, PSMG2, GALE, MRPL40, ZYX, NOP58, MRPL13, ARHGEF2, API5, PUS1, SMCHD1, EMG1, ARL2, XRN2, DAZAP1, NOP56, TUBB, LRBA, PSMG1, TUBB6, PLK1, ALYREF,
ACTN4, PFKP, TK1, CAVIN3, UBAP2L, HDIP1, THRAP3, PLOD1, FARP1, SGPL1, FAM120A, HSPA8, MYH10, HSDL2, PHGDH, EIF2S1, TOP1, ELAVL1, RPL23A, PUS7, SERBP1, PRPF19, MRPL41, TRMT1, GPATCH4,
DNAJC13, CIRBP, ATP5F1D, KDM1A, EIF4G1, EIF3C, HADHA, UBE2L3, PTBP1, VAPA, GSE1, ARPC3, USP7, NOA1, UTP3, TMEM214, SRSF9, CCT4, POLR2B, NMT1, ARRB1, YWHAH, ABCF1, RBM42, GLRX3,
HNRNPA1, RPL24, BMP2K, MDH2, RPL31, DIS3, TFAM, POP1, SLC27A2, EMSY, MRPS27, PSMD13, FIP1L1, TXNDC5, CCDC86, H1-5, RPL12, YTHDF2, RPL21, CELF2, SUMO2, BCAS2, DDX18, AKAP8, CLTC,
HNRNPA2B1, ATP5PD, MAP4, SIN3A, NOM1, ATAD3A, LUC7L3, RTRAF, RPL26, GTF3C1, MRM1, APOBEC3C, EIF5, EPB41L1, LUC7L, CSTF3, HSPG2, PUM3, SRPRA, POP4, ARHGEF1, TFRC, ME2, DNAJC9, POLR1A,
SRSF5, TUBB4B, PRDX3, EEF2, CNP, DUS3L, LRRC47, AP2M1, IGF2BP2, IPO5, CCT2, H3-3A, NME2, NDUFA9, CDYL, RAB5C, RPS3A, PES1, MRPL12, PEG10, TRMT2A, ACOT9, SND1, AARS1, SRP14,
PHB1, SSBP1, MARK2, NUP210, EEF1E1, EIF4E, XRCC5, NELFB, USP10, CCT7, HSPA1B, SNRPB2, VCL, PDAP1, TGM2, OSBP, SAR1A, H2AZ2, GSTO1, DNAJB1, EIF3A, MPP1, TUFM, ACLY, NME1,
SNRPD1, CBX3, TRMT61A, MAGT1, SYNE1, MTA2, BROX, NOP53, NDUFS3, SEC23A, MRPL15, RPS6, SF3B2, SNRPD2, EIF4A1, SRRM2, TRMT6, CDK2AP1, SAP130, LARP4, RCC2, SRSF7, EHHADH, MTA3, MRPS14,
SUB1, STON2, LARP1, CSNK1A1, NCBP1, GLUD1, COPB1, LARP4B, HEXIM2, DDX46, RAE1, CLPB, KHSRP, HMGB3, PEG3, APEX1, CWF19L1, FUS, NDUFA2, CFL1, RPS12, GANAB, UHRF1, ACACA, RPS10,
PA2G4, RBM26, NUP205, SF3A1, DDX21, CUL2, KRT18, RPL28, LDHB, HNRNPR, YBX3, EWSR1, SEPTIN2, DHCR24, METTL1, CCT5, SNRPA1, MARS1, KRT10, U2AF1, ADD3, DDX6, IGF2R, RPS28, DHX16,
PCBP2, LGALS1, CACYBP, DHX30, PPP2R1A, USP15, PRKCI, SPATS2L, RPA2, CAP1, HNRNPK, HNRNPU, SF1, RPS25, GNL3, ANXA1, SRSF1, RTCA, PDHB, UBA52, NPM1, ARID4B, STOM, MICU1, MPO,
MCM6, SIPA1, FUBP1, PABPC1, ATIC, PSPC1, MTA1, TFB2M, CLIC2, PRMT3, FSCN1, IARS1, ACTL6A, ATXN1, TRMT112, SF3B1, ZC3H15, QARS, RPL5, RPL7, EIF5B, ANXA2, KRT31, KCTD12, SSB,
SDAD1, PKM, NOC2L, RCOR2, SRSF3, DDX28, LRRC59, DHX38, CNN2, EXOSC4, RPS16, RPS23, IKBKE, MYL6, FHOD1, SNAP23, PUF60, SYNCRIP, SRP9, HNRNPC, CPNE1, NARS2, TOX4, FLOT1, CCDC124,
BAG2, RPL36A, MYBBP1A, RPLP2, G3BP1, HNRNPDL, RPL6, EIF3B, POLR1C, RAB10, SLC3A2, PFKL, SMARCC1, PLRG1, TSLIG3B, ITGA4, SMU1, RPA1, EIF3K, IPO4, PTCD3, XPO1, SCAF4, KANK2, RPL15,
MIER1, HMG20B, MRPS34, HSPA9, MRPS31, HNRNPF, MTREX, HNRNPM, ILF3, SEC22B, USP39, DDX17, SLC25A3, TPM3, RPS15A, FDFT1, RPS2, MRPS18B, H1-2, CLIC5, MRPL18, CAND1, PHF21A, NSUN2, TFPI,
RUVBL1, PNPLA6, GTF2I, RPS24, TARDBP, HNRNPA0, AP2A2, SNU13, SLIRP, AKAP1, SRSF4, LSM3, CHD4, RCOR1, SNRPC, QKI, CLTB, CTNND1, HNRNPAB, SNRPA, HACD3, PTBP3, PSMB2, HSPA5, MDN1,
DDX1, ECPAS, PRPF4, HP1BP3, FMR1, LSM7, LRPPRC, PDCD5, SUPV3L1, RPL26L1, IGF2BP3, STX4, RARS1, ZCCHC3, CNBP, RASAL3, PGAM5, LARS1, SSR4, DPY30, EIF3D, FASTKD2, PECR, MYH9, RREB1,
UBE2M, NDUFA5, PLCD3, DDX55, TARS1, HMGB2, RPS26, RCC1, PTGES3, PPP2CA, RBM12, EPS15, RBMX, FAU, GTF3C4, ACTR3, KIDINS220, TSLIG3A, AFDN, PRKDC, SAMHD1, RRP12, PCNA, MCM5, SLC25A1,
COMT, HNRNPA3, RAC1, FN1, ERLIN2, SUDS3, GNAI3, DDX47, MRPS7, GSTK1, ZW10, BCLAF1, PGK1, AIMP2, MATR3, GTF3C5, CCAR1, HNRNPD, MSN, HNRNPH2, SNRNP200, G3BP2, DHX15, CCT6A, PPP1R10,
RPS29, PCBP1, FBL, EXOSC6, ENO1, RPL8, ST13, STIP1, TJP2, NAPA, SF3B3, RPS13, SET, RAP1B, RPL27, TTLL12, PSMB3, DNTTIP1, TKT, IGF2BP1, UFL1, GTPBP4, LSM14A, H1-10, DKC1,
DARS1, FGFBP1, RPL37, RPS3, DDX27, RPL35, ATP5F1C, DDX54, YWHAB, ALDH1B1, ASF1A, PSMB5, ZRANB2, UTP14A, RPL17, EPN1, CKAP4, GDI2, RPL4, ESYT1, TIAL1, H2AC1, U2SURP, PRPF8, GEMIN5,
LSM2, RTCB, H2BC12L, NOC4L, FXR1, DRG1, NECAP2, CPSF7, CPSF2, NELFCD, PI4KA, PSMA5, TAF15, EIF3E, TTC9C, CSNK2B, LRRC42, TUBA1C, RBBP4, STRAP, LDHA, H2BC11, FERMT3, BCL11B, LYAR,
EEF1B2, CHD3, HMG20A, DDX39B, FARSB, PPID, DDX3X, DIMT1, NHP2, EPRS1, CORO1B, IMP3, YES1, AP2B1, SRSF11, MRPS17, POLR1G, GAR1, ZC3HAV1, PSMA6, PSMD11, KRT2, CCT3, MIDEAS, TIA1,
ABT1, SUPT5H, ASF1B, GRWD1, YWHAZ, MRPS26, RBM14, MCM3, AKR1C1, XPO7, GTPBP1, PAICS, TRIM25, NUCLEOLIN, NUP155, RSL1D1, PRPF6, ITGA5, DIAPH1, SIRT7, PICALM, HDAC1, C1QBP, RPS7, PSMA2,
IK, HDAC2, RPS11, MOGS, ANP32B, LASP1, HARS2, NOLC1, FEN1, KARS1, NOB1, RAB7A, PRKCB, DNAJA1, LSM6, PXN, TPR, TLN1, ASPH, VPS26A, SART1, BMS1, LSM1, EIF3L, DDX56,
LSM12, PSMC6, RPL13A, NOP14, PRPS2, ESF1, VPS35, HS2ST1, RPL14, PLOD2, POLR2E, UTP23, PRP4K, HADHB, U2AF2, UBC, RBM3, SEC24C, NAA38, AIMP1, PDLIM5, SMURF2, HNRNPUL2, GUF1, SMAP2,
GMPS, RSU1, CTCF, PAFAH1B2, MYL12B, MRPS15, SNRNP70, RPS17, ALDOA, PRMT5, ZNF326, GATAD2A, ITGAV, PSMB1, CDC5L, NACA, LAMA5, ASCC2, HNF4A, MRTO4, CDC42, SLC1A3, GATAD2B, MICU2, SNRPD3,
EPB41, RALY, SLTM, RPL36, GART, DNAH1, SFPQ, KRT1, POLRMT, ATP5F1A, NOP9, RAP2B, STXBP3, THUMPD1, PKP3, GRB7, IMPDH2, RPS18, SEPTIN9, NDUFV2, POLR3C, NAPG, CHCHD1, DHX9, VASP,
EIF2S2, RPL19

Gene list: NARS
asparaginyl-tRNA synthetase. Aminoacyl-tRNA synthetases are a class of enzymes that charge tRNAs with their cognate amino acids. Asparaginyl-tRNA synthetase is localized to the cytoplasm and belongs to the class II family of tRNA synthetases. The N-terminal domain represents the signature sequence for the eukaryotic asparaginyl-tRNA synthetases. [provided by RefSeq, Jul 2008] (NCBI Entrez Gene Database, 4677)
Link: http://www.ncbi.nlm.nih.gov/gene/4677
